lipid translocation
Xenopus tropicalis, Gene Ontology annotations

The translocation, or flipping, of lipid molecules from one monolayer of a membrane bilayer to the opposite monolayer.

Identifier: GO:0034204
Synonyms: intramembrane lipid transfer
Parent terms: is a lipid transport; is a regulation of membrane lipid distribution
Child terms with annotated genes: glycolipid translocation (1); phospholipid translocation (41)
Aspect: biological process
Evidence codes: IEA electronic annotation

Genes annotated directly (2):
- abca1 (ATP binding cassette subfamily A member 1): acts upstream of or within, IEA
- abca4 (ATP binding cassette subfamily A member 4): acts upstream of or within, IEA

Further genes annotated to more specific terms (42):
ano3, ano4, ano5, ano6, ano7, ano9, atp10a, atp10b, atp10d, atp11a, atp11b, atp11c, atp8a1, atp8a2, atp8b1, atp8b3, atp8b4, atp9a, atp9b, LOC100489081, LOC100490855, LOC100497953, LOC101731311, LOC101732476, LOC101732542,
LOC116409852, mfsd2a, plscr1, plscr2, plscr3, plscr4, plscr5, rft1, slc66a2, slc66a2.2, tmem30a, tmem30b, XB994119, xkr4, xkr6, xkr7, xkr8
